GO term: detection of temperature stimulus involved in sensory perception of pain
Species: Rattus norvegicus
Database: Gene Ontology annotations
Description: The series of events involved in the perception of pain in which a temperature stimulus is received and converted into a molecular signal.
Identifier: GO:0050965
Synonyms: perception of pain, detection of temperature stimulus; perception of pain, sensory detection of temperature stimulus; perception of pain, sensory transduction of temperature stimulus; sensory detection of temperature stimulus during perception of pain; sensory detection of thermal stimulus during sensory perception of pain; sensory perception of pain, sensory detection of thermal stimulus
Parent terms: is a detection of temperature stimulus involved in sensory perception; part of sensory perception of pain
Aspect: biological process
Evidence codes: IDA direct assay; IEA electronic annotation; IMP mutant phenotype; ISO sequence orthology; ISS sequence or structural similarity

Genes annotated directly (15):
- Scrn3 (secernin 3): involved in, IEA; ISO
- Ntrk1 (neurotrophic receptor tyrosine kinase 1): involved in, IMP PMID:20351485
- Htr2a (5-hydroxytryptamine receptor 2A): involved in, IMP PMID:20531396
- Ephb1 (Eph receptor B1): involved in, ISS; IEA; ISO
- Cxcl12 (C-X-C motif chemokine ligand 12): involved in, IMP PMID:27760212
- Tlr4 (toll-like receptor 4): involved in, IMP PMID:27760212
- Cartpt (CART prepropeptide): involved in, IDA PMID:12914986
- Ntsr1 (neurotensin receptor 1): involved in, IMP PMID:15733655
- Arrb2 (arrestin, beta 2): involved in, IMP PMID:21926413
- Mmp24 (matrix metallopeptidase 24): involved in, ISS; IEA; ISO
- Adora1 (adenosine A1 receptor): involved in, IMP PMID:20065990
- Cxcr4 (C-X-C motif chemokine receptor 4): involved in, IMP PMID:27760212
- Pawr (pro-apoptotic WT1 regulator): involved in, IDA PMID:17179954
- Ano1 (anoctamin 1): involved in, IEA; ISO
- Scn10a (sodium voltage-gated channel alpha subunit 10): involved in, IEA; ISO

Genes annotated directly: acts upstream of or within, ISO (8):
Asic3, Calca, Comt, Disc1, Lxn, Nr2f6, Nrg1, Prdm12

Genes annotated directly: involved in, ISO (5):
Scn11a Scn9a Tac1 Tac4 Trpv1
